Organism: Arabidopsis thaliana
Source: Plant Cistrome DAP-seq (O'Malley et al. 2016) (part 1 of 2)
Assay: DAP-seq on PCR-amplified, unmethylated leaf genomic DNA
Peaks: 10504
Target rule: peak summit from 1,000 bp upstream to 200 bp downstream of the gene start

Genes with a peak near their start (3304):
2-Cys Prx B, 3xHMG-box1, 3xHMG-box2, 5PTASE11, AAE1, AAE14, AAO3, AAP1, AAP8, AAR3, ABCA2, ABCA8, ABCB1, ABCB16, ABCB9, ABCC7, ABCG12, ABCG15, ABCG27, ABCG31, ABCG41, ABCG5, ABCG7, ABCI16, ABCI20,
ABCI21, ABO5, ABR1, ACBP4, ACBP5, ACD1-LIKE, ACD32.1, ACHT3, ACO1, ACR5, ACR7, ACR9, ACS10, ACS4, ACS8, ADF11, ADF2, ADK, ADK1, ADR1-L2, ADS2, ADT1, AFH1, AFP2, AGD13,
AGD6, AGD8, AGF1, AGL103, AGL14, AGL30, AGL34, AGL38, AGL58, AGL67, AGL71, AGL75, AGL93, AGL98, AGP17, AGP18, AGP20, AGP23, AGP6, AHG2, AIG2L, AIRP2, AK-LYS1, AKR2, AKR4C10,
AKR4C11, AKRP, ALC, ALE2, ALF4, ALG12, ALKBH2, ALMT9, AMK2, AMR1, AMSH1, AMT1;3, AN, ANK1, AP4.3A, APD2, APE1, APG8A, APK2B, APK4, APO2, APRL4, APT3, ARA-2, ARA4,
ARAD2, ARC6, ARF1, ARF16, ARF17, ARF18, ARI2, ARI8, ARIA, ARLA1C, ARR6, ASA2, ASHR2, ASIL2, ASPGA1, At17.1, AT1G01130, AT1G01230, AT1G01305, AT1G01310, AT1G01350, AT1G01453, AT1G01471, AT1G01810, AT1G01870,
AT1G01930, AT1G01940, AT1G02020, AT1G02060, AT1G02070, AT1G02160, AT1G02210, AT1G02305, AT1G02330, AT1G02370, AT1G02540, AT1G02550, AT1G02710, AT1G02960, AT1G02965, AT1G03020, AT1G03022, AT1G03106, AT1G03220, AT1G03260, AT1G03270, AT1G03350, AT1G03560, AT1G03730, AT1G03740,
AT1G03810, AT1G04200, AT1G04430, AT1G04560, AT1G04570, AT1G04670, AT1G04684, AT1G04778, AT1G04945, AT1G04985, AT1G05070, AT1G05080, AT1G05140, AT1G05380, AT1G05740, AT1G05860, AT1G06000, AT1G06010, AT1G06148, AT1G06640, AT1G06650, AT1G06720, AT1G06730, AT1G06923, AT1G07020,
AT1G07170, AT1G07500, AT1G07615, AT1G07728, AT1G07820, AT1G07840, AT1G07870, AT1G07901, AT1G08165, AT1G08710, AT1G08845, AT1G08870, AT1G08890, AT1G09483, AT1G09490, AT1G09580, AT1G09640, AT1G09730, AT1G09820, AT1G10090, AT1G10350, AT1G10585, AT1G10690, AT1G10747, AT1G10865,
AT1G11100, AT1G11110, AT1G11125, AT1G11380, AT1G11390, AT1G11550, AT1G11560, AT1G11608, AT1G11640, AT1G11785, AT1G11930, AT1G12064, AT1G12310, AT1G12380, AT1G12411, AT1G12440, AT1G12500, AT1G12665, AT1G12760, AT1G12890, AT1G13350, AT1G13370, AT1G13610, AT1G13820, AT1G13930,
AT1G14048, AT1G14345, AT1G14560, AT1G14590, AT1G14680, AT1G14780, AT1G14940, AT1G15140, AT1G15150, AT1G15165, AT1G15170, AT1G15230, AT1G15240, AT1G15590, AT1G15825, AT1G15830, AT1G15970, AT1G16022, AT1G16290, AT1G16445, AT1G16520, AT1G16680, AT1G16705, AT1G16770, AT1G16800,
AT1G16840, AT1G16850, AT1G17147, AT1G17150, AT1G17520, AT1G17620, AT1G17630, AT1G17670, AT1G18415, AT1G18430, AT1G18440, AT1G18460, AT1G18486, AT1G18490, AT1G18680, AT1G18910, AT1G19025, AT1G19110, AT1G19290, AT1G19410, AT1G19460, AT1G19500, AT1G19530, AT1G19680, AT1G19710,
AT1G19960, AT1G19970, AT1G19980, AT1G20132, AT1G20460, AT1G20480, AT1G20490, AT1G20530, AT1G20810, AT1G20990, AT1G21010, AT1G21050, AT1G21470, AT1G21770, AT1G21790, AT1G22065, AT1G22720, AT1G22730, AT1G23074, AT1G23180, AT1G23220, AT1G23300, AT1G24320, AT1G24420, AT1G24600,
AT1G24610, AT1G24620, AT1G25320, AT1G25400, AT1G25682, AT1G26100, AT1G26200, AT1G26235, AT1G26270, AT1G26290, AT1G26640, AT1G26650, AT1G26660, AT1G27000, AT1G27100, AT1G27150, AT1G27170, AT1G27200, AT1G27210, AT1G27470, AT1G27480, AT1G27640, AT1G27710, AT1G27880, AT1G27890,
AT1G27990, AT1G28070, AT1G28281, AT1G28530, AT1G28540, AT1G28570, AT1G28610, AT1G28650, AT1G28680, AT1G28685, AT1G29030, AT1G29250, AT1G29270, AT1G29290, AT1G29470, AT1G29530, AT1G29540, AT1G29630, AT1G29660, AT1G29670, AT1G29720, AT1G29760, AT1G29800, AT1G30350, AT1G30800,
AT1G31090, AT1G31240, AT1G31720, AT1G32172, AT1G32290, AT1G32337, AT1G32470, AT1G32780, AT1G32928, AT1G32950, AT1G33230, AT1G33250, AT1G33265, AT1G33330, AT1G33415, AT1G33600, AT1G33670, AT1G33680, AT1G33860, AT1G34046, AT1G34047, AT1G34110, AT1G34340, AT1G34580, AT1G34630,
AT1G35430, AT1G36030, AT1G36050, AT1G36060, AT1G36095, AT1G36150, AT1G37000, AT1G37162, AT1G43666, AT1G44085, AT1G44125, AT1G44542, AT1G44740, AT1G44920, AT1G45170, AT1G45180, AT1G45248, AT1G45688, AT1G47265, AT1G47340, AT1G47497, AT1G47915, AT1G47920, AT1G48200, AT1G48210,
AT1G48590, AT1G48750, AT1G48860, AT1G48870, AT1G48980, AT1G49015, AT1G49032, AT1G49140, AT1G49200, AT1G49280, AT1G49390, AT1G49475, AT1G49500, AT1G49640, AT1G49750, AT1G49850, AT1G50040, AT1G50290, AT1G50870, AT1G50910, AT1G50920, AT1G50954, AT1G51090, AT1G51240, AT1G51370,
AT1G51380, AT1G51410, AT1G51840, AT1G52100, AT1G52270, AT1G52790, AT1G53010, AT1G53060, AT1G53200, AT1G53210, AT1G53340, AT1G53345, AT1G53400, AT1G53633, AT1G53935, AT1G54280, AT1G54290, AT1G54300, AT1G54420, AT1G54520, AT1G54670, AT1G54890, AT1G55152, AT1G55160, AT1G55365,
AT1G55380, AT1G55430, AT1G55590, AT1G55625, AT1G55630, AT1G55820, AT1G55880, AT1G55890, AT1G55950, AT1G56385, AT1G56400, AT1G56540, AT1G57550, AT1G57610, AT1G57613, AT1G57730, AT1G58007, AT1G58037, AT1G58120, AT1G58122, AT1G58170, AT1G58235, AT1G58248, AT1G59550, AT1G59833,
AT1G59860, AT1G60230, AT1G60380, AT1G60400, AT1G60525, AT1G60545, AT1G60730, AT1G60740, AT1G60760, AT1G61390, AT1G61590, AT1G61750, AT1G61770, AT1G61920, AT1G62330, AT1G62333, AT1G62730, AT1G62820, AT1G62880, AT1G63230, AT1G63310, AT1G63340, AT1G63420, AT1G63660, AT1G63730,
AT1G63810, AT1G63820, AT1G63830, AT1G64405, AT1G64470, AT1G64490, AT1G64500, AT1G64580, AT1G64760, AT1G64890, AT1G65030, AT1G65070, AT1G65080, AT1G65270, AT1G65342, AT1G65490, AT1G65570, AT1G66345, AT1G66360, AT1G66820, AT1G66870, AT1G67360, AT1G67365, AT1G67820, AT1G67900,
AT1G67920, AT1G67950, AT1G68180, AT1G68250, AT1G68270, AT1G68340, AT1G68470, AT1G68500, AT1G68568, AT1G68570, AT1G68580, AT1G68700, AT1G68770, AT1G68940, AT1G69080, AT1G69460, AT1G69470, AT1G69790, AT1G70000, AT1G70150, AT1G70640, AT1G70650, AT1G71410, AT1G71500, AT1G71760,
AT1G71828, AT1G71850, AT1G71865, AT1G71950, AT1G72070, AT1G72110, AT1G72120, AT1G72160, AT1G72170, AT1G72175, AT1G72530, AT1G72720, AT1G73020, AT1G73066, AT1G73560, AT1G73570, AT1G73850, AT1G73875, AT1G73885, AT1G73920, AT1G73940, AT1G74240, AT1G74370, AT1G74410, AT1G74545,
AT1G74840, AT1G75210, AT1G75295, AT1G75460, AT1G75670, AT1G75860, AT1G75870, AT1G75891, AT1G76020, AT1G76050, AT1G76065, AT1G76110, AT1G76185, AT1G76270, AT1G76380, AT1G76640, AT1G76880, AT1G76970, AT1G77010, AT1G77122, AT1G77600, AT1G77640, AT1G77680, AT1G77880, AT1G77940,
AT1G78010, AT1G78030, AT1G78040, AT1G78070, AT1G78230, AT1G78280, AT1G78400, AT1G78450, AT1G78480, AT1G78530, AT1G78560, AT1G78620, AT1G78760, AT1G78780, AT1G78910, AT1G79030, AT1G79160, AT1G79170, AT1G79290, AT1G79300, AT1G79600, AT1G79620, AT1G79660, AT1G80060, AT1G80130,
AT1G80230, AT1G80245, AT1G80290, AT1G80380, AT1G80470, AT1G80550, AT1G80580, AT1G80630, AT1G80640, AT1G80720, AT1G80750, AT1G80930, AT1G80940, AT2G01008, AT2G01010, AT2G01020, AT2G01021, AT2G01023, AT2G01060, AT2G01070, AT2G01422, AT2G01480, AT2G01510, AT2G01680, AT2G01710,
AT2G01720, AT2G01740, AT2G01990, AT2G02061, AT2G02780, AT2G02835, AT2G03110, AT2G03230, AT2G03250, AT2G03310, AT2G03330, AT2G04080, AT2G04090, AT2G04100, AT2G04190, AT2G04280, AT2G04480, AT2G04865, AT2G05060, AT2G05250, AT2G05260, AT2G05500, AT2G05510, AT2G05580, AT2G05590,
AT2G05645, AT2G05755, AT2G05765, AT2G05812, AT2G05995, AT2G06420, AT2G07687, AT2G07746, AT2G08986, AT2G09838, AT2G10602, AT2G11462, AT2G11623, AT2G12400, AT2G13440, AT2G13660, AT2G13690, AT2G13960, AT2G14000, AT2G14255, AT2G14846, AT2G14860, AT2G15270, AT2G15320, AT2G15345,
AT2G16019, AT2G16020, AT2G16230, AT2G16240, AT2G16360, AT2G16660, AT2G16750, AT2G16800, AT2G16990, AT2G17280, AT2G17350, AT2G17360, AT2G17442, AT2G17630, AT2G17845, AT2G17850, AT2G18193, AT2G18610, AT2G18620, AT2G19146, AT2G19260, AT2G19300, AT2G19410, AT2G19630, AT2G20270,
AT2G20495, AT2G20590, AT2G20635, AT2G20723, AT2G20780, AT2G20784, AT2G20830, AT2G20835, AT2G20930, AT2G20940, AT2G21080, AT2G21090, AT2G21130, AT2G21180, AT2G21187, AT2G21190, AT2G21385, AT2G21420, AT2G21480, AT2G21550, AT2G21690, AT2G21700, AT2G22070, AT2G22155, AT2G22270,
AT2G22280, AT2G22340, AT2G22590, AT2G22795, AT2G22900, AT2G23118, AT2G23120, AT2G23348, AT2G23390, AT2G23400, AT2G23672, AT2G23840, AT2G24060, AT2G24230, AT2G24410, AT2G24420, AT2G24513, AT2G24545, AT2G24560, AT2G24615, AT2G24780, AT2G24945, AT2G25130, AT2G25185, AT2G25200,
AT2G25250, AT2G25355, AT2G25430, AT2G25697, AT2G25735, AT2G25737, AT2G25760, AT2G25950, AT2G25964, AT2G26120, AT2G26200, AT2G26511, AT2G26692, AT2G26720, AT2G26840, AT2G27310, AT2G27385, AT2G27430, AT2G27480, AT2G27500, AT2G27750, AT2G27830, AT2G28130, AT2G28450, AT2G28460,
AT2G28600, AT2G28720, AT2G28725, AT2G28730, AT2G28920, AT2G28990, AT2G29520, AT2G29654, AT2G30680, AT2G30820, AT2G31005, AT2G31010, AT2G31218, AT2G31220, AT2G31600, AT2G31610, AT2G31990, AT2G32040, AT2G32070, AT2G32170, AT2G32315, AT2G32320, AT2G32350, AT2G32820, AT2G33051,
AT2G33175, AT2G33260, AT2G33410, AT2G33550, AT2G33690, AT2G33705, AT2G33847, AT2G33850, AT2G33855, AT2G34050, AT2G34060, AT2G34290, AT2G34300, AT2G34310, AT2G34360, AT2G34380, AT2G34530, AT2G34580, AT2G34585, AT2G34590, AT2G34910, AT2G34970, AT2G35208, AT2G35450, AT2G35460,
AT2G35470, AT2G35480, AT2G35540, AT2G35765, AT2G35920, AT2G36130, AT2G36320, AT2G36570, AT2G36895, AT2G36950, AT2G37140, AT2G37195, AT2G37200, AT2G37240, AT2G37310, AT2G37320, AT2G37370, AT2G37585, AT2G37780, AT2G37980, AT2G38010, AT2G38025, AT2G38030, AT2G38100, AT2G38152,
AT2G38365, AT2G38410, AT2G38420, AT2G38480, AT2G38630, AT2G38730, AT2G38870, AT2G39240, AT2G39360, AT2G39520, AT2G39725, AT2G39805, AT2G40050, AT2G40130, AT2G40200, AT2G40233, AT2G40280, AT2G40400, AT2G40480, AT2G40600, AT2G40760, AT2G40860, AT2G41120, AT2G41130, AT2G41160,
AT2G41178, AT2G41225, AT2G41231, AT2G41342, AT2G41440, AT2G41600, AT2G41610, AT2G41710, AT2G41730, AT2G41760, AT2G41800, AT2G41870, AT2G42170, AT2G42240, AT2G42270, AT2G42290, AT2G42300, AT2G42310, AT2G42320, AT2G42425, AT2G42450, AT2G42480, AT2G42485, AT2G42520, AT2G42550,
AT2G42690, AT2G42700, AT2G42920, AT2G43140, AT2G43150, AT2G43235, AT2G43300, AT2G43580, AT2G43590, AT2G43850, AT2G43930, AT2G44040, AT2G44060, AT2G44210, AT2G44290, AT2G44340, AT2G44410, AT2G44630, AT2G44640, AT2G44700, AT2G44735, AT2G44760, AT2G44830, AT2G45161, AT2G45460,
AT2G45590, AT2G45620, AT2G45700, AT2G45710, AT2G45730, AT2G45780, AT2G45820, AT2G45910, AT2G45990, AT2G46120, AT2G46170, AT2G46290, AT2G46520, AT2G46535, AT2G46900, AT2G46915, AT2G46930, AT2G47115, AT2G47120, AT2G47350, AT2G47410, AT2G47610, AT2G47680, AT2G47690, AT2G47780,
AT2G47830, AT2G47844, AT2G47850, AT2G47890, AT2G47970, AT3G01060, AT3G01085, AT3G01160, AT3G01170, AT3G01210, AT3G01311, AT3G01325, AT3G01340, AT3G01430, AT3G01490, AT3G01560, AT3G01572, AT3G01620, AT3G01720, AT3G01810, AT3G01850, AT3G01860, AT3G01930, AT3G01950, AT3G02250,
AT3G02290, AT3G02640, AT3G02645, AT3G02740, AT3G02750, AT3G02900, AT3G02930, AT3G03070, AT3G03280, AT3G03405, AT3G03410, AT3G03420, AT3G03500, AT3G03580, AT3G03847, AT3G03852, AT3G03880, AT3G03890, AT3G03920, AT3G03970, AT3G03980, AT3G03990, AT3G04040, AT3G04270, AT3G04525,
AT3G04732, AT3G04780, AT3G04854, AT3G04890, AT3G05130, AT3G05170, AT3G05510, AT3G05570, AT3G05670, AT3G05905, AT3G05980, AT3G06035, AT3G06145, AT3G06150, AT3G06160, AT3G06170, AT3G06320, AT3G06330, AT3G06390, AT3G06545, AT3G06570, AT3G06640, AT3G06770, AT3G06778, AT3G06895,
AT3G06990, AT3G07000, AT3G07010, AT3G07025, AT3G07115, AT3G07120, AT3G07150, AT3G07200, AT3G07250, AT3G07340, AT3G07440, AT3G07460, AT3G07522, AT3G07750, AT3G07850, AT3G07860, AT3G07870, AT3G07910, AT3G07920, AT3G07930, AT3G07940, AT3G08640, AT3G08810, AT3G08910, AT3G08920,
AT3G09030, AT3G09190, AT3G09310, AT3G09440, AT3G09540, AT3G09550, AT3G09585, AT3G09630, AT3G09860, AT3G09870, AT3G09980, AT3G10439, AT3G10440, AT3G10526, AT3G10680, AT3G10810, AT3G11160, AT3G11405, AT3G11591, AT3G11773, AT3G11950, AT3G11960, AT3G12290, AT3G12350, AT3G12470,
AT3G12502, AT3G12870, AT3G12950, AT3G13140, AT3G13175, AT3G13226, AT3G13310, AT3G13350, AT3G13500, AT3G13700, AT3G13740, AT3G13840, AT3G13845, AT3G13882, AT3G14172, AT3G14320, AT3G14390, AT3G14430, AT3G14431, AT3G14560, AT3G14870, AT3G14890, AT3G15055, AT3G15180, AT3G15200,
AT3G15240, AT3G15250, AT3G15260, AT3G15290, AT3G15480, AT3G15590, AT3G15710, AT3G15760, AT3G15780, AT3G15940, AT3G16330, AT3G16350, AT3G16710, AT3G16780, AT3G16840, AT3G16850, AT3G17080, AT3G17120, AT3G17130, AT3G17140, AT3G17150, AT3G17400, AT3G17430, AT3G17640, AT3G17675,
AT3G17710, AT3G17712, AT3G17720, AT3G17920, AT3G17998, AT3G18170, AT3G18210, AT3G18215, AT3G18230, AT3G18250, AT3G18260, AT3G18310, AT3G18362, AT3G18535, AT3G18870, AT3G18880, AT3G19200, AT3G19235, AT3G19340, AT3G19370, AT3G19500, AT3G19520, AT3G19560, AT3G19630, AT3G19680,
AT3G19880, AT3G19920, AT3G19970, AT3G19990, AT3G20360, AT3G20390, AT3G20710, AT3G20720, AT3G20850, AT3G21290, AT3G21371, AT3G21380, AT3G21460, AT3G21465, AT3G21620, AT3G21660, AT3G21755, AT3G21900, AT3G21945, AT3G21950, AT3G22070, AT3G22180, AT3G22510, AT3G22961, AT3G22980,
AT3G23160, AT3G23170, AT3G23300, AT3G23420, AT3G23660, AT3G23760, AT3G23770, AT3G23860, AT3G24150, AT3G24190, AT3G24510, AT3G24516, AT3G24517, AT3G24518, AT3G24530, AT3G24600, AT3G24710, AT3G24840, AT3G25030, AT3G25060, AT3G25210, AT3G25580, AT3G25716, AT3G25805, AT3G25840,
AT3G25855, AT3G25880, AT3G26130, AT3G26235, AT3G26470, AT3G26510, AT3G26590, AT3G26700, AT3G26782, AT3G26855, AT3G26930, AT3G26935, AT3G26950, AT3G27025, AT3G27120, AT3G27520, AT3G27600, AT3G27610, AT3G27680, AT3G27865, AT3G28155, AT3G28223, AT3G28230, AT3G28330, AT3G28430,
AT3G28450, AT3G28700, AT3G28720, AT3G28980, AT3G29240, AT3G29630, AT3G29796, AT3G29797, AT3G30200, AT3G30247, AT3G30778, AT3G31430, AT3G32047, AT3G32180, AT3G32200, AT3G32896, AT3G32905, AT3G32940, AT3G41761, AT3G41762, AT3G41768, AT3G41979, AT3G42148, AT3G42150, AT3G42180,
AT3G42550, AT3G43150, AT3G43250, AT3G43280, AT3G43290, AT3G43420, AT3G43490, AT3G43580, AT3G43583, AT3G44140, AT3G44280, AT3G44428, AT3G44430, AT3G44798, AT3G44800, AT3G44840, AT3G44950, AT3G44970, AT3G45443, AT3G45770, AT3G45880, AT3G45965, AT3G46750, AT3G47200, AT3G47540,
AT3G47580, AT3G47830, AT3G47850, AT3G48020, AT3G48120, AT3G48450, AT3G48460, AT3G48600, AT3G48810, AT3G48940, AT3G49230, AT3G49400, AT3G49410, AT3G49830, AT3G49925, AT3G49970, AT3G50380, AT3G50420, AT3G50650, AT3G50651, AT3G50682, AT3G50751, AT3G50790, AT3G50845, AT3G50850,
AT3G50860, AT3G50910, AT3G50925, AT3G51090, AT3G51100, AT3G51110, AT3G51130, AT3G51180, AT3G51220, AT3G51265, AT3G51390, AT3G51750, AT3G51915, AT3G51980, AT3G51990, AT3G52285, AT3G52302, AT3G52610, AT3G52680, AT3G52710, AT3G52790, AT3G53065, AT3G53140, AT3G53600, AT3G53820,
AT3G53890, AT3G53965, AT3G53970, AT3G53990, AT3G54510, AT3G54625, AT3G54910, AT3G54940, AT3G55020, AT3G55290, AT3G55350, AT3G55420, AT3G55430, AT3G55570, AT3G55573, AT3G55680, AT3G55690, AT3G55760, AT3G55840, AT3G55920, AT3G55930, AT3G55940, AT3G56120, AT3G56470, AT3G56670,
AT3G56740, AT3G57210, AT3G57340, AT3G57470, AT3G57540, AT3G57570, AT3G57580, AT3G57780, AT3G57900, AT3G57910, AT3G58140, AT3G58180, AT3G58280, AT3G58420, AT3G58630, AT3G58795, AT3G58820, AT3G59052, AT3G59830, AT3G60270, AT3G60300, AT3G60410, AT3G60710, AT3G60730, AT3G60750,
AT3G60897, AT3G60972, AT3G60980, AT3G61010, AT3G61200, AT3G61260, AT3G61420, AT3G61540, AT3G61560, AT3G61715, AT3G61720, AT3G61770, AT3G61790, AT3G61826, AT3G61827, AT3G61829, AT3G61870, AT3G62200, AT3G62620, AT3G62710, AT3G62810, AT3G63270, AT3G63340, AT4G00030, AT4G00160,
AT4G00467, AT4G00585, AT4G00590, AT4G00610, AT4G00870, AT4G00905, AT4G01090, AT4G01130, AT4G01270, AT4G01328, AT4G01330, AT4G01400, AT4G01410, AT4G01575, AT4G01640, AT4G02040, AT4G02100, AT4G02200, AT4G02370, AT4G02420, AT4G02540, AT4G02655, AT4G02725, AT4G02760, AT4G02820,
AT4G03100, AT4G03120, AT4G03460, AT4G03480, AT4G03610, AT4G03830, AT4G04078, AT4G05070, AT4G05270, AT4G05340, AT4G05380, AT4G06534, AT4G06744, AT4G07950, AT4G07965, AT4G07990, AT4G08330, AT4G08455, AT4G08540, AT4G08555, AT4G08691, AT4G08760, AT4G08867, AT4G09120, AT4G09520

Regulon: AT1G12630 binding targets
Family: AP2EREBP
Product: Integrase-type DNA-binding superfamily protein
GEO sample: GSM1925017
